hypertrophic pyloric stenosis
Mus musculus, Alliance of Genome Resources disease annotations

A pyloric stenosis characterized by the enlargement of the muscle surrounding the pylorus, causing severe projectile non-bilious vomiting.

Identifier: DOID:12638
Synonyms: congenital hypertrophic pyloric stenosis; congenital or infantile stricture of pylorus; MIM:PS179010
Parent terms: is a pyloric stenosis
Evidence codes: TAS traceable author statement

Associated genes (2):
- hph1 (hyperphenylalaninemia 1): implicated, TAS (hph1) PMID:15144277
- Nos1 (nitric oxide synthase 1, neuronal): implicated, TAS (Nos1<tm1Plh>) PMID:7505721

Shown not to apply (1):
- Nos1 : not implicated, TAS (Nos1<tm1Plh>) PMID:10982771
